SNU16
Homo sapiens, Harmonizome dataset DepMap CRISPR Gene Dependency

Link: https://depmap.org/portal/cell_line/ACH-000581
Set type: cell line
Association: gene-cell line associations by sensitivity of cell line to gene knockdown
Measurement: relative cell proliferation

Genes (759):
ST3GAL4, RNF148, ELOVL6, ATOH1, OR6P1, ICOS, WDR11, MAGEB5, OR52E8, OR2K2, PRR16, XYLT1, SERPINB9, MAPK11, GNE, ACSL1, DDI2, DENND4C, TC2N, OR14J1, PAK1, ZNF726, MSMO1, AP1M2, CLTA,
CD52, HES1, BMPR2, FMR1, BHLHE23, CD44, OR10A2, FGFR2, LSS, PATE4, CD300LD, ACCSL, MFSD8, OR2A12, C10orf88, CMAS, C9orf85, OR2D3, UGT2B15, B4GALT7, SEPTIN3, UGDH, MTMR10, MX1, APIP,
SLC1A2, PPP3CC, OR2B3, SMCO1, AADAC, PRUNE2, CDKL3, GSTA2, AADAT, REEP3, SRPK1, ZNF141, RHOXF2B, OR10G3, BAZ2A, ZNF410, OR13C2, OR1L8, SCG3, SSX7, UBXN10, RLN2, CNTN6, OR7D4, OR6T1,
VAMP3, OR56B4, ZNF736, CMA1, PITPNB, AOAH, ANO2, ETFRF1, PMP2, CNOT4, CSRNP2, KTN1, ADIPOR2, OR13C8, NMRK1, ZNF808, IFT88, OR10Q1, ZMYM1, CSTA, FAM216B, ALDH1A1, SLC4A8, GRAMD2B, RHD,
ZNF180, EIF2AK2, TBATA, NMI, STK32A, PICALM, GUCY1A1, ZNF677, OR4D10, UTP14C, RIN2, OR6K3, OR2M2, ZNF800, GNPDA2, SLC25A21, CELA2B, MANSC4, PANK4, GBE1, GLDC, HNF1A, OR2J2, ARHGAP32, OR2G3,
SLC25A40, BTN3A2, CCNYL1, OR13A1, TM9SF3, BMP8B, OR2F2, NXPH4, HMHB1, ADAM23, CELSR1, OR1C1, OR1L4, ACADSB, FAM24A, ZNF772, RBM7, SLC5A3, OR51L1, RHOC, IFNL3, SMC1B, AZGP1, ALOX5, ATL1,
OR8G5, GNB4, GHR, ASPDH, ANKFY1, NLRP14, CCDC32, PBX1, ZNF223, OR1M1, PRR9, OR51V1, MYO1A, MAPK6, GSTA1, OR13F1, OR10G9, OR4B1, HLA-DQB2, MT1H, TBK1, BAZ2B, NHSL3, OR7C2, UGT1A5,
AP2B1, IAH1, OR52N5, OR1I1, KATNBL1, CSN3, NCKAP5L, ZNF823, G6PC2, OR4X1, OR51E2, TSPAN3, SLC35A1, ZNF417, TRIM69, OR5K3, PDE6H, AP1G1, KIF3A, C1QTNF12, CLTRN, KRT79, ACAD11, AOPEP, PCDHGA6,
LSMEM1, NR1H3, ALG10, BCL2L2, DEFB127, A1CF, C2orf80, TEX26, ADGRB2, OMA1, TRA2A, MZT2B, CT83, PTTG2, COL21A1, ATP10D, ENTREP1, OR5A2, SCN1A, APOBEC3D, PCOLCE2, HSDL2, OR51M1, JCHAIN, ZFHX2,
LINGO2, AK8, BTBD16, ZNF430, BRDT, LINGO3, AGFG1, IDI1, MT1HL1, C12orf75, THAP3, OR52N4, TMEM131, ACE2, S100B, PTER, POFUT4, OR2AE1, OAT, NPHP3, GKN2, AP1B1, GK2, RERGL, MIP,
SLC38A6, SEPTIN14, OR5M10, ZNF850, DLG1, MRPL30, ZNF766, CD180, PDHX, OR5M3, OR8B4, CCDC68, CCDC30, FDFT1, MGAT5, NHLRC3, SPMIP3, ANKRD46, CCNL2, EXT2, GYPE, FAM20B, PIK3C2A, OR2M3, CXCL9,
SLFN12L, RIC3, SIRT1, EXTL3, DORIP1, USP27X, CLDN22, CCDC122, SPATA9, VGLL2, PCSK5, PCDHGA4, GALNT13, GPR19, KIF15, OR2M4, UGT1A3, FRA10AC1, CDC42SE2, BMI1, TIPE3, OR8I2, FGF21, BLTP1, OR6C65,
JTB, FAM234A, GHDC, R3HDM1, ANKRD50, SOX2, IREB2, INO80D, ZNF782, ART3, C4BPB, OR5AN1, C11orf24, BMP2K, OR2B11, ACCS, PHLDB2, NANS, SLC10A4, STPG1, GPNMB, PCDHGB1, OR5T1, NAA38, PNMA2,
FEM1B, CHD2, CPD, ARF3, ARHGAP35, SLFN12, IFNL2, MAPKAPK5, CALB1, GP1BA, CMBL, PPARA, LIN28B, STRADA, ELOVL4, CETN3, ZNF175, HIP1R, QPCTL, SFTPB, OR13C3, RHCG, METTL8, MKI67, ZNF607,
ACTR3C, UBE2K, OR10H1, ZPLD1, RRH, PTAFR, ATP2B1, LAMB4, FSIP1, PEDS1, PROKR2, PLA2G12B, USP12, TTC7A, ECI2, MLEC, NT5DC2, OR5J2, RGS13, WSB2, KRT23, DRC1, PNMA6A, LOX, TECRL,
SRGN, EXT1, OR6B2, GPR146, XIRP2, AMPD2, ZFP37, UBE2J2, PLN, OR51B6, LPGAT1, ADAM9, SNRK, DNAJC5G, CHP2, REXO5, ERAP2, RNF141, MBD6, ZSCAN23, FBXO41, L3MBTL2, PAN3, SCG2, GABRA4,
CNPY2, EFHB, OR5D18, ZIM3, ZNF284, PPP2R1B, HIPK3, GLT8D2, OR56A1, TMPRSS12, UGGT2, HSF2, MIB1, SCAF1, OR7E24, ESRP2, CAT, C18orf63, KAT2A, CANT1, MAP1B, F5, CYSRT1, PDPN, ZAR1,
SPANXB1, SPCS1, KYAT3, OR51Q1, OR5M11, KANSL1L, MIDN, EPHB2, PDZD9, RBFOX2, ERGIC2, OR6Y1, CAB39, COXFA4L2, IL21, OR2B6, OR10AG1, SYCP1, SCAI, ZNF81, DEFB128, PARP8, SLC20A1, MAP3K5, OR4E2,
SGCD, DSEL, HHLA2, PSTPIP1, TLCD3A, DTX3, OR51I2, MTMR8, GARIN5A, SEC22A, EXOC7, HLA-DQA1, MAP7D2, CRIPT, PCNP, RAD51AP2, GSTA5, KRTAP6-2, ZNF165, TIGD4, RABL2A, OR1N1, FAM133A, GDAP2, MEIS1,
OR2T12, SNX13, LRP1, PRKAA1, IL17F, ZNF433, CFAP47, JAM2, DEF8, NCOR1, TAGAP, IFNA8, ANGPTL5, PRDM7, BEND4, OR10J5, FRRS1L, FAN1, KIF5B, ATOH8, STAT1, TDO2, KRT222, IL23R, FAM217A,
TAC3, PRELID2, SREBF2, KRTAP4-4, YIPF5, ITGB1BP1, OXNAD1, OR9A4, OR52E4, XPO6, NAB1, MTA3, UBE2A, MAP3K13, OR6C1, SRPX, PLA2G5, ZFP90, SHMT2, RPS6KA2, IFNG, MYCBP, OR6C76, B3GAT3, TSTD2,
ERICH4, TINAG, PSG2, UBE4A, ARMCX6, SPHK1, PRKCD, CMSS1, PAPPA, EPHX2, OR4D1, TRAPPC13, WIPF2, ANKRA2, SPRYD3, CD59, AQP12B, ZBED11, CYTH1, ZNF436, ARHGDIA, WASHC3, PHTF1, TRIM72, WBP4,
COL27A1, TNFRSF18, CHRNB3, OAZ2, SEPTIN6, TTLL10, RILP, HNRNPF, CHIA, ZNF596, EN2, NWD2, VPS13B, ARSJ, CPA3, DIP2B, SPANXN1, EPB41L1, SCARF1, SI, TADA2B, ANKAR, AQP9, ZNF345, ELF5,
OR1J2, SMOC2, TMEM45B, ZBTB41, TFPI, RAB3C, DNAJB11, CCL2, CACNG2, MYB, OR4D5, ELOVL1, ZNF709, FURIN, PLCB1, CARMIL2, MCHR1, VPS26C, STX17, SERPINB6, WFDC12, CCR1, CNTD1, MYG1, TPMT,
ACSL4, VPS39, TAS2R10, PHEX, SMAD6, LARGE2, PAQR8, WASF2, H2BC18, FLII, TDP1, PCYT2, IQGAP3, FBXO44, AP3M1, SAMD4B, NICN1, MAP4, DNAH7, CDCA3, VPS13A, CLPB, CCDC39, PPP2CB, SNX1,
PAN2, SNX6, HMSD, RABIF, BPNT1, HNMT, TTC8, LITAF, KHSRP, MRGPRX4, ARHGEF5, SH3KBP1, MS4A7, KPLCE, PTBP2, SLC13A2, TFCP2, VPS33B, GPATCH2, ACVR2A, MMP9, SENP8, MRTFB, DMGDH, SAMD8,
C4orf36, NUP210L, MTMR2, EXOC2, MUC22, HOXC13, CCR2, CCDC88A, PRDM9, KIAA1586, ANXA7, ERCC5, OR10K1, RGS9, ARHGDIB, TEX36, VPS36, BMP6, DYRK2, BPHL, ZNF469, KCNN2, CNOT7, HEXA, FBF1,
SFTPA1, FOXB2, ASB9, SNTN, ZNF705B, CD226, IRS2, FAM220A, OR2T2, RPGRIP1L, CAAP1, RBM12B, RAB5C, MAGEB18, PGM2L1, APEH, OLAH, SEPTIN10, SEC14L2, PGGHG, LCNL1, OR8J1, TBC1D1, SOS1, FZD3,
DCP2, HNRNPR, STXBP3, OR51F2, DDX4, ZNF189, KRTAP4-5, RBM45, MS4A1, IGSF10, SATL1, SLITRK2, TTYH3, WDR6, ZNF512, ME1, TMEM184C, SUCLA2, OR4S2, BGLAP, ZNF136, PIK3CD, N4BP2, VPS26A, EDC4,
SMURF1, GRB10, OR5H2, C10orf120, CDCA2, TEX44, DERL1, SLC22A1, ZNF69, SLC6A4, ROPN1, IMMP1L, OR56B1, SKIC3, SH2D1B, PIK3C2G, GOLGA8M, SBF1, ARPC2, TRPV6, CCDC126, SKAP1, HNF4A, OR10A7, ZNF506,
CTAGE9, RPL41, KIAA0753, KIFBP, FHOD1, BSN, OR6C6, GUCY2D, TAP1
